methazolamide
Homo sapiens, DSigDB

Evidence: approved drug, PubChem bioassay activity

Targets (16):
- ABCB1 (ATP binding cassette subfamily B member 1)
- CA1 (carbonic anhydrase 1): Ki 0.05 uM; IC50 0.0676 uM; Ki 0.28 uM; Ki 0.78 uM
- CA12 (carbonic anhydrase 12): Ki 0.0034 uM
- CA13 (carbonic anhydrase 13): Ki 0.019 uM
- CA14 (carbonic anhydrase 14): Ki 0.043 uM
- CA2 (carbonic anhydrase 2): IC50 0.0048 uM; Ki 0.014 uM; Ki 0.0154 uM; Ki 14.0 uM
- CA3 (carbonic anhydrase 3): Ki 0.0011 uM
- CA4 (carbonic anhydrase 4): Ki 0.24 uM; Ki 6.2 uM
- CA5A (carbonic anhydrase 5A): Ki 0.0025 uM; Ki 0.065 uM
- CA5B (carbonic anhydrase 5B): Ki 0.0025 uM; Ki 0.062 uM
- CA6 (carbonic anhydrase 6): Ki 0.01 uM
- CA7 (carbonic anhydrase 7): Ki 0.0021 uM
- CA9 (carbonic anhydrase 9): IC50 0.00025 uM; Ki 0.027 uM; Ki 27.0 uM
- CRHBP (corticotropin releasing hormone binding protein)
- CRHR2 (corticotropin releasing hormone receptor 2)
- DRD3 (dopamine receptor D3)
